Organism: Rattus norvegicus
Source: Rat Genome Database disease ontology annotations
Evidence codes: ISO sequence orthology

Genes annotated directly (1):
- Psat1 (phosphoserine aminotransferase 1): ISO from CTD; ISO from OMIM; ISO from ClinVar PMID:17576681

Disease: PSAT deficiency
A serine deficiency that has material basis in deficiency of phosphoserine aminotransferase and is characterized by low concentartions of serine and flycine in plasma and cerebrospinal fluid.
Identifier: DOID:0050723
Synonyms: phosphoserine aminotransferase deficiency; PSATD
Parent terms: is a serine deficiency; is a microcephaly; is a visual epilepsy; is a Psychomotor Disorders
